# Diaphragmatic weakness (HP:0009113)

Organism: Homo sapiens
Source: Enrichr library Human Phenotype Ontology
Set type: genes associated with a phenotype
Resource: http://www.human-phenotype-ontology.org/

Genes (9):
- BAG3 (BAG cochaperone 3)
- CPOX (coproporphyrinogen oxidase)
- GAA (alpha glucosidase)
- HMBS (hydroxymethylbilane synthase)
- IGHMBP2 (immunoglobulin mu DNA binding protein 2)
- MEGF10 (multiple EGF like domains 10)
- SLC52A3 (solute carrier family 52 member 3)
- TRPV4 (transient receptor potential cation channel subfamily V member 4)
- TTN (titin)
